Gene list: GOBP_ACUTE_PHASE_RESPONSE
Species: Homo sapiens
Database: MSigDB 2026.2.Hs, GO biological process
Description: acute-phase response
Exact source: GO:0006953

Members (32):
IL6R, PTGS2, ORM1, LBP, MBL2, IL1RN, IL10RB, PLSCR1, STAT3, APCS, AHSG, EPO, CEBPB, CRP, APOL2, LCN2, IL22, ITIH4, IL22RA1, PTGES, IL6, TFRC, EDNRB, INS, TNF,
ASS1, ORM2, TNFRSF11A, TNFSF11, IL1B, PTGER3, SIGIRR
